Organism: Homo sapiens
Source: miEAA, miRPathDB GO Biological process mature

microRNAs (35):
- hsa-let-7f-2-3p
- hsa-miR-101-3p
- hsa-miR-125a-5p
- hsa-miR-125b-5p
- hsa-miR-126-3p
- hsa-miR-138-5p
- hsa-miR-148a-3p
- hsa-miR-155-5p
- hsa-miR-17-5p
- hsa-miR-184
- hsa-miR-196b-5p
- hsa-miR-199a-3p
- hsa-miR-19a-3p
- hsa-miR-19b-3p
- hsa-miR-21-5p
- hsa-miR-221-3p
- hsa-miR-224-5p
- hsa-miR-2277-5p
- hsa-miR-29a-3p
- hsa-miR-29b-3p
- hsa-miR-34a-3p
- hsa-miR-34a-5p
- hsa-miR-451a
- hsa-miR-4638-3p
- hsa-miR-494-3p
- hsa-miR-505-5p
- hsa-miR-543
- hsa-miR-548at-5p
- hsa-miR-582-5p
- hsa-miR-583
- hsa-miR-625-3p
- hsa-miR-708-5p
- hsa-miR-892b
- hsa-miR-9-5p
- hsa-miR-96-5p

microRNA set: response to light stimulus
